Organism: Mus musculus
Source: Alliance of Genome Resources disease annotations
Evidence codes: IEA electronic annotation; TAS traceable author statement

Associated genes (1):
- Dnmt3b (DNA methyltransferase 3B): implicated, TAS PMID:16501171; TAS (Dnmt3b<tm1Enl>) PMID:10555141; TAS (Dnmt3b<tm6Enl>) PMID:16501171; 1 more | implicated via orthology, IEA based on DNMT3B (Hsa)

Disease: immunodeficiency-centromeric instability-facial anomalies syndrome 1
An immunodeficiency-centromeric instability-facial anomalies syndrome characterized by autosomal recessive inheritance, facial dysmorphism and immunoglobulin deficiency of lymphocytes that has material basis in homozygous or compound heterozygous mutation in the DNMT3B gene on chromosome 20q11.2.
Identifier: DOID:0090008
Synonyms: CENTROMERIC INSTABILITY OF CHROMOSOMES 1,9 AND 16 AND IMMUNODEFICIENCY; CIID; ICF1; ICF syndrome 1; IMMUNE DEFICIENCY, VARIABLE, WITH CENTROMERIC INSTABILITY OF CHROMOSOMES 1, 9, AND 16
Parent terms: is a immunodeficiency-centromeric instability-facial anomalies syndrome
